Organism: Mus musculus
Source: Mouse Genome Informatics, Mammalian Phenotype annotations of single-gene genotypes

Genes whose perturbation gives this phenotype (1):
- Smoc1 (SPARC related modular calcium binding 1): Smoc1<Tn(sb-lacZ,GFP)IR3.PV384Jtak>/Smoc1<Tn(sb-lacZ,GFP)IR3.PV384Jtak> PMID:21194678

Phenotype: high palate
greater distance upward to the roof of the oral cavity than usual
Identifier: MP:0003757
Parent terms: is a abnormal palate morphology
